GO term: positive regulation of eating behavior
Species: Macaca mulatta
Database: Gene Ontology annotations
Description: Any process that activates or increases the frequency, rate or extent of eating behavior.
Identifier: GO:1904000
Synonyms: positive regulation of eating behaviour; up regulation of eating behavior; up regulation of eating behaviour; up-regulation of eating behavior; up-regulation of eating behaviour; upregulation of eating behavior
Parent terms: is a regulation of eating behavior; is a positive regulation of feeding behavior
Regulates: positively regulates eating behavior
Aspect: biological process
Evidence codes: IEA electronic annotation

Genes annotated directly (1):
- OPN3 (opsin 3): involved in, IEA
